Organism: Mus musculus
Source: Alliance of Genome Resources disease annotations
Evidence codes: IEA electronic annotation; TAS traceable author statement

Associated genes (1):
- Fgfr3 (fibroblast growth factor receptor 3): implicated via orthology, IEA based on FGFR3 (Hsa) | implicated, TAS (Fgfr3<tm3.1Llm>) PMID:37345656

Disease: hypochondroplasia
An osteochondrodysplasia that has material basis in mutation in the FGFR3 gene which affects ossification of cartilage and results in short limb dwarfism.
Identifier: DOID:0080041
Synonyms: HCH; hypochondrodysplasia
Parent terms: is a autosomal dominant disease; is a osteochondrodysplasia; is a Congenital Limb Deformities; is a Lordosis; is a Dwarfism
